Disease: NEURODEVELOPMENTAL DISORDER WITH PROGRESSIVE MOVEMENT ABNORMALITIES
Species: Rattus norvegicus
Database: Rat Genome Database disease ontology annotations
Description: This disease is an autosomal recessive complex neurologic disorder characterized by global developmental delay apparent from infancy, impaired intellectual development, poor or absent speech, behavioral abnormalities, and various hyperkinetic movement disorders, including dystonia, spasticity, and cerebellar ataxia, that interfere with gait and cause a stooped posture. The disorder appears to be progressive with age-related deterioration of cognitive and motor function.
Identifier: DOID:9006408
Synonyms: ACBD6-RELATED CONDITION; NEDPM
Parent terms: is a Neurodevelopmental Disorders
Evidence codes: ISO sequence orthology

Genes annotated directly (1):
- Acbd6 (acyl-CoA binding domain containing 6): ISO from OMIM; ISO from ClinVar PMID:25741868
